GO term: response to auditory stimulus
Species: Bos taurus
Database: Gene Ontology annotations
Description: Any process that results in a change in state or activity of a cell or an organism (in terms of movement, secretion, enzyme production, gene expression, etc.) as a result of an auditory stimulus.
Identifier: GO:0010996
Synonyms: response to sound; response to sound stimulus
Parent terms: is a response to mechanical stimulus
Child terms with annotated genes: auditory behavior (6)
Aspect: biological process
Evidence codes: IBA biological aspect of ancestor; IEA electronic annotation; ISS sequence or structural similarity

Genes annotated directly (2):
- OTOF (otoferlin): involved in, IBA
- PTN (pleiotrophin): involved in, ISS

Genes annotated directly: involved in, IEA (4):
CHRNA9 ATOH7 ATP1A2 SCN11A

Further genes annotated to more specific terms (6):
- CNTNAP2 (contactin associated protein 2)
- HTT (huntingtin)
- NEUROG1 (neurogenin 1)
- NRXN2 (neurexin 2)
- STRA6 (signaling receptor and transporter of retinol STRA6)
- TIFAB (TIFA inhibitor)
